Organism: Homo sapiens
Source: Harmonizome dataset GeneRIF Biological Term Annotations
Set type: biological term
Association: gene-biological term associations from literature-supported statements describing functions of genes
Measurement: association by literature curation

Genes (25):
ATR, CASP3, CD44, CDC20, CDC6, CDH1, CDT1, CHEK1, EGFR, FZR1, GMNN, HOXA9, HOXD13, KAT7, MCIDAS, MCM2, MCM7, MCM9, MKI67, MSR1, PHC1, REPIN1, SIX3, TOP2A, TP53

Set: geminin
